Organism: Homo sapiens
Source: Harmonizome dataset InterPro Predicted Protein Domain Annotations
Set type: protein domain
Association: protein-protein domain associations by sequence similarity to domain signatures
Measurement: association by computational motif search

Genes (18):
ABHD11, ABHD2, ABHD4, ABHD5, ABHD6, ABHD8, EPHX1, EPHX2, EPHX3, EPHX4, LIPA, LIPF, LIPJ, LIPK, LIPM, LIPN, MGLL, SERHL2

Gene list: Alpha/beta hydrolase fold-1
Link: https://www.ebi.ac.uk/interpro/entry/IPR000073
